Organism: Rattus norvegicus
Source: miEAA, GO Annotations indirect mature

microRNAs (3):
rno-miR-17-5p, rno-miR-206-3p, rno-miR-290

microRNA set: mitotic spindle (GO:0072686)
